negative regulation of chromatin silencing (GO:0031936)
Drosophila melanogaster, FlyEnrichr library GO Biological Process GeneRIF Predicted zscore

Set type: genes predicted for the term from their co-expression with genes already linked to it

Genes (17):
pon, BubR1, Top2, Dis3, Sym, Ino80, Cap-D2, CoRest, rod, Lam, Spc105R, Chro, jumu, Mi-2, nito, XNP, Prp40
